Phenotype: dopaminergic neuron
Species: Danio rerio
Database: ZFIN single-gene phenotypes, by affected structure or process
Description: A neuron that releases dopamine as a neurotransmitter.
Identifier: ZFA:0009301
Synonyms: dopaminergic neurons
Parent terms: is a neuron
Aspect: zebrafish anatomy

Genes whose perturbation gives this phenotype (35):
- arnt2 (aryl hydrocarbon receptor nuclear translocator 2): (decreased amount) arnt2<m1055> (TU) ZDB-PUB-060606-1
- atg5 (ATG5 autophagy related 5 homolog (S. cerevisiae)): (decreased amount) AB + MO1-atg5 ZDB-PUB-170921-9
- atp13a2 (ATPase cation transporting 13A2): (degeneration) atp13a2<nii1/nii1> ZDB-PUB-200613-9
- ddc (dopa decarboxylase): (decreased amount) AB/TU + MO1-ddc ZDB-PUB-130903-34
- dnase2 (deoxyribonuclease 2, lysosomal): (decreased amount) dnase2<nii3/nii3> ZDB-PUB-210527-2
- extl3 (exostosin like glycosyltransferase 3): (axon adjacent to hindbrain anterior-posterior axis) extl3<tm70g/tm70g> ZDB-PUB-100315-1
- gba1 (glucosylceramidase beta 1): (decreased amount) gba1<nii2/nii2> ZDB-PUB-210527-2
- gdnfa (glial cell derived neurotrophic factor a): (cell population proliferation decreased process quality) ot80Tg + CRISPR1-gdnfa + CRISPR2-gdnfa + CRISPR3-gdnfa + CRISPR4-gdnfa + CRISPR5-gdnfa (AB) ZDB-PUB-200626-10
- glrx2 (glutaredoxin 2): (decreased amount) WT + MO1-glrx2 ZDB-PUB-111206-8
- hmgb1a (high mobility group box 1a): (decreased amount) WT + MO3-hmgb1a ZDB-PUB-110518-55
- med12 (mediator complex subunit 12): (neuron development disrupted) med12<m807/m807> ZDB-PUB-990416-2; (axon development disrupted) med12<m807/m807> ZDB-PUB-990416-2; (axon absent) med12<m807/m807> ZDB-PUB-990416-2
- nipsnap1 (nipsnap homolog 1 (C. elegans)): (decreased amount) nipsnap1<sa14357/sa14357> ZDB-PUB-190416-9; (decreased amount) WT + CRISPR1-nipsnap1 + CRISPR2-nipsnap1 + CRISPR3-nipsnap1 ZDB-PUB-190416-9
- olig2 (oligodendrocyte lineage transcription factor 2): (decreased amount) WT + MO1-olig2 ZDB-PUB-090309-12
- otpa (orthopedia homeobox a): (decreased amount) otpa<m866/m866> ZDB-PUB-130703-35
- otpb (orthopedia homeobox b): (disorganized) WT + MO3-otpb ZDB-PUB-070513-14
- pink1 (PTEN induced kinase 1): (decreased amount) pink1<sh397/sh397> ZDB-PUB-130923-1; (axon decreased length) WT + MO4-pink1 ZDB-PUB-100211-26; (axon broken) WT + MO1-pink1 ZDB-PUB-100211-26; 6 more
- robo2 (roundabout, axon guidance receptor, homolog 2 (Drosophila)): (axon adjacent to hindbrain anterior-posterior axis) robo2<ti272z/ti272z> ZDB-PUB-100315-1; (axon adjacent to spinal cord anterior-posterior axis) robo2<ti272z/ti272z> ZDB-PUB-100315-1; (axon mislocalised medially) robo2<ti272z/ti272z> ZDB-PUB-100315-1; 1 more
- sim1a (SIM bHLH transcription factor 1a): (decreased amount) WT + MO3-sim1a + MO4-sim1a ZDB-PUB-090309-12; (axon displaced to hindbrain medial region) WT + MO2-sim1a ZDB-PUB-121214-5
- smo (smoothened, frizzled class receptor): (decreased amount) smo<hi229Tg> ZDB-PUB-010814-7; (decreased amount) smo<hi1640Tg> ZDB-PUB-010814-7
- supt5h (SPT5 homolog, DSIF elongation factor subunit): (neuron development disrupted) supt5h<m806/m806> ZDB-PUB-990416-2
- trpm7 (transient receptor potential cation channel, subfamily M, member 7): (decreased amount) trpm7<b508/b508> ZDB-PUB-140123-3
- unm_m1158: (axon mislocalised) unm_m1158<m1158/m1158> ZDB-PUB-100210-1
- unm_m1159: (axon mislocalised) unm_m1159<m1159/m1159> ZDB-PUB-100210-1
- unm_m1160: (axon mislocalised) unm_m1160<m1160/m1160> ZDB-PUB-100210-1
- unm_m1161: (axon mislocalised) unm_m1161<m1161/m1161> ZDB-PUB-100210-1
- unm_m1162: (axon mislocalised) unm_m1162<m1162/m1162> ZDB-PUB-100210-1
- unm_m1164: (axon mislocalised) unm_m1164<m1164/m1164> ZDB-PUB-100210-1
- unm_m1169: (axon mislocalised) unm_m1169<m1169/m1169> ZDB-PUB-100210-1
- unm_m1173: (axon mislocalised) unm_m1173<m1173/m1173> ZDB-PUB-100210-1
- unm_t30344: (decreased amount) unm_t30344<t30344> (TU) ZDB-PUB-060606-1
- unm_t30366: (increased amount) unm_t30366<t30366> (TU) ZDB-PUB-060606-1
- unm_t30395: (decreased amount) unm_t30395<t30395> (TU) ZDB-PUB-060606-1
- unm_t30396: (absent) unm_t30396<t30396> (TU) ZDB-PUB-060606-1
- unm_t30580: (decreased amount) unm_t30580<t30580> (TU) ZDB-PUB-060606-1
- zdhhc15b (zDHHC palmitoyltransferase 15b): (decreased amount) AB + MO1-zdhhc15b ZDB-PUB-150623-9
